Organism: Mus musculus
Source: DoRothEA, low-confidence levels D and E
Confidence scale: A (highest, curated) to E (lowest, predicted from motifs or co-expression)

Confidence E, positive mode of regulation (349):
Ccr3, Tor1a, Rbm4, Aspscr1, Dsg1c, Zfp956, Rbm26, Extl3, Tepsin, Adnp, Raf1, Kat7, Corin, Srcap, Dazl, Rad21, Fbxl3, Mmadhc, Alg11, Kars1, Rpain, Prdm10, Kansl1, Cd79b, Ppp6r2,
Txk, Knl1, Caml, Hnrnpul1, Spint3, Ccdc25, Smc3, Nsd1, Mau2, Lclat1, Szrd1, Daxx, Rprd2, Alkbh1, Abhd12, Tyw2, Fdxacb1, Wac, Lemd3, Bkgd, Tmem80, Nars1, Btrc, Afg1l, Tfg,
Eif4g2, Gga3, Ciapin1, Wdr7, Clpb, Ssxb8, Dohh, Ssxb6, Ywhae, Plpp4, Kat6a, Dnajc27, Taf7l, Rufy1, Slc6a16, Ncoa3, Etaa1, Fars2, Cpsf2, Dnah17, Cox8a, Zbtb11, Plekhg6, Glyctk, Dhps,
Ssxb13, Thoc2, Grik5, Cops6, Rapgef4, Rab3gap1, Dock1, Chtop, Terf2ip, Dlg1, Pkm, Ccar1, Rpl4, Rbm39, Mecp2, Usp34, Btbd2, Wdr48, Vill, Srrm2, Sumo2, Muc6, Scyl3, Cdc23, Taf9b,
Camta1, Lmln, Iqcg, Cntrl, Brd2, Tjap1, S100a13, Ash1l, Zfy2, Cipc, Socs5, Atf4, Tceanc, Usp1, Atp5po, Rpn1, Nfyb, Ptpro, Smyd5, Usp7, Ssxa1, Pfdn4, Impg1, Phb2, Alg1,
Akt1s1, Lrrc73, Fbxl13, Cmtm1, Mrps7, Utp14a, Dap3, Fem1a, Ensa, Ube2l3, Rpl3, Taf4, Thap4, Ndufaf8, Anapc7, Ndufs6, Atp6v0c, Ap4s1, Usp3, Mrps27, Catsperg1, Ube2g1, Ssxb1, Pum2, Ppp2r2d,
Npc2, Ints8, Zwilch, Atg4b, Mesd, Ppp2r2c, Utp14b, Bscl2, Catsperg2, Ppp1cc, Pccb, Xpo6, Phf5a, Rubcnl, Elob, Mios, Dedd, Atp7b, Picalm, Cstf3, Cfl2, Dnajb4, Nup88, Zfp764l1, Luc7l3,
Tubgcp3, Ptrhd1, Med4, Bud23, Zfp91, Zfp524, Btbd7, Coq5, Amph, Deaf1, Txnl1, Tomm40l, Stom, Taf3, Fem1al, Chd5, Klf7, Ptcd2, Fam117a, Commd9, Trmt13, Dnajc13, Pdgfc, Or6b1, Meis1,
Srsf2, Ilf3, Chd2, Ubxn7, Zc3h4, Kdm2a, Tpgs1, Mrpl35, Ctcf, Lrch3, Net1, Pcnx1, Hspa8, Apip, Mast2, Unc79, Hnrnpc, Pwwp2a, Aco2, Zfy1, Ccdc124, Med18, Uqcc2, Txndc12, Htra2,
Ccdc117, Rps27rt, Kdm5d, Brd4, Ubc, Pbdc1, Cklf, Kptn, Rala, Slc39a7, Dsg1a, Dync1li1, Trir, Zfp329, Dhx15, Taf7l2, Sass6, Rbbp4, Snrpa, Dmbt1, Crebrf, Nup50l, BC024978, Fubp1, Fbxo9,
Arap1, Faf2, Ccnl2, Zfp764, Scn2a, Tet2, Ddx17, Kat6b, Mrps18a, Ccdc71l, Vbp1, Ptbp2, Skap2, Dcaf15, Gpbp1l1, Scaper, Coq9, Spata24, Fbxo3, Manf, Rxrb, Fiz1, Med12, Srp72, Nfyc,
Mrps24, Rab1a, Zfp689, Vps11, Btf3l4, Tbc1d17, Alg9, Pik3c2a, Fbxo38, Emg1, Ssxb5, Gnl3l, Zcchc4, Maml1, Mtx3, Mfsd11, Fam81b, Tm9sf4, Nup50, Cln6, Ndufb1, Kmt2e, Vamp2, Or2t44, Ssxb9,
Sugp1, Chd3, Galc, C2cd5, Sltm, Zfp185, Aup1, Zfp207, Pcf11, Lats1, Dsg1b, Sgms1, Isca2, Zfp318, Ssxb10, Ano1, Psmd8, Tasor, Ap1g1, Srrm1, Dpagt1, Ssxb2, Tent5d, Ncor1, Cux1,
Taf1d, Zbtb8os, Cdk5rap2, Hexim2, Cenpo, Slirp, Sucla2, Atrx, Lpxn, Zfp507, Wdr13, Gemin6, Rbm41, Smarcd1, Zfp574, Dgcr2, Hsd17b3, Adora2a, Arcn1, Cpeb1, Sp3, Aurka, Ssxb3, Snx2

Transcription factor: Zfp42 (zinc finger protein 42)
